Organism: Drosophila melanogaster
Source: FlyEnrichr library GO Biological Process GeneRIF
Set type: genes linked to the term through PubMed papers that mention both

Genes (9):
- Klp10A (Kinesin-like protein at 10A)
- Khc (Kinesin heavy chain)
- Eb1 (Eb1)
- shot (short stop)
- Patronin (patronin)
- chb (chromosome bows)
- Dhc64C (Dynein heavy chain 64C)
- Klp67A (Kinesin-like protein at 67A)
- kug (kugelei)

Gene list: microtubule depolymerization (GO:0007019)
